Transcription factor: ZFX (zinc finger protein X-linked)
Species: Homo sapiens
Database: ChEA3 tissue library, adipose
Content: genes co-expressed with the factor in samples of this tissue

Co-expressed genes (300):
RO60, TBCK, TUBGCP4, KATNAL1, MAP3K4, WAPL, DENND5B, MORC3, SNX13, ZNF37A, SOX11, RNGTT, COG5, ARHGAP32, TMEM68, GTF2A1, MARCKSL1P2, WDR7, NEMP2, APAF1, ZNF254, TCP11L2, CPSF2, ZNF594, TSC1,
BCL10, ANKRD36, PBRM1, SETBP1, CLK4, TPK1, FNBP1, CD200R1, MBOAT1, GAN, LDLRAD4, RICTOR, C12orf56, ANKRD45, BRDT, KIAA0232, RP11-603B24.1, RPL29P33, GTF2H2C, HERC4, TPT1P9, ZKSCAN2, ARMCX4, UBR1, RPP38,
PLPP2, CTD-2026D20.3, NUFIP2, PHIP, LRRN1, CABLES2, SAMD14, USP34, CLN5, RPUSD4, PRICKLE3, HPGDS, PDZD8, MYO9A, EGLN1, VPS35, GSG1L, RSPRY1, RBM14, AFG2A, ANKHD1, LIN7C, STAMBPL1, DMGDH, GDAP2,
PBX1, STXBP5, AMZ2P1, VPS13A, HOOK3, PRKAG2, AQR, CEP97, TRANK1, ARID1B, MMS22L, TET2, GGPS1, DMXL1, ATRX, CNTLN, NHLRC2, TNRC6B, BRWD1, TMEM33, ZNF568, LCOR, NAA25, FBXL4, IQCE,
NIN, DENND4A, PCDH9, CCDC93, SERTAD3, PIK3C3, ATXN7, SBNO1, PLEKHA3, DCP2, L3MBTL2, DDX6, ZNF800, ZNF451, ARHGEF12, HACE1, GK5, CCDC18, SENP5, SETX, USP24, ARID4B, ZNF426, TRIP11, SLC1A6,
ZNF678, MGA, CEP43, DPYD, BDP1, NT5DC3, ANKFY1, FNTA, CLOCK, PATJ, TRIM33, USP45, KLHL8, COQ5, CEP350, ZNF121, JMY, NPAT, GFOD1, MPPE1, PIAS2, ZNF562, UBE2W, TOGARAM1, VRK2,
MED13, EPS15, CTDSPL2, RAPGEF6, MAST4, XRN1, KDM5A, ABHD18, ATP6V0A2, ERCC6L2, KIAA0586, POU2F1, RIF1, PTAR1, RNF168, N4BP2, KCNA2, MTR, MALT1, ZNF292, TMEM106B, AVL9, UBA6, RBM41, SCYL3,
NDEL1, KLHL15, HECTD1, FLRT2, SNX27, CLASP2, MIER2, LIPG, CAMK2D, ICA1L, UBR3, IREB2, FNIP1, SRFBP1, PHF20L1, THAP5, OTUD7B, TTC21B, PHC3, ARID5B, WDR43, ZNF644, ATAD2B, RAB21, SAR1B,
EFCAB3, AAK1, KPNA3, FOXP2, GAREM1, AP4S1, CARMIL1, SPPL3, TNKS, UBR5, ZBTB10, TRIP12, STAG2, PYGO1, ATG2B, SLC41A2, NAALADL2, TRPM7, MATR3, CSPP1, IFT88, HAUS3, GMFB, NAPG, USP9X,
AC000367.1, APC, ZBTB20, PTPN4, ELK4, ZBED6, MIS18BP1, ZDBF2, SPG11, VPS13C, CYP20A1, SLC35A3, CHD9, ZBTB37, KAT7, BRWD3, ZNF268, BIRC6, DICER1, MKLN1, SNX30, WDR36, ZNF546, LCLAT1, ZBTB24,
ZNF106, TRNT1, RBM43, MDN1, VPS50, ZNF141, SMAD2, S100PBP, VCPIP1, KAT6A, NFIB, AC092881.1, PCM1, ATM, KLHL7, SNAPC3, ZNF100, ACVR2A, TBL1XR1, SLK, LYST, CPLANE1, RANBP2, RBMS3, SOCS4,
XPO4, SLC35E2A, ZNF570, ZC3H12C, ANKRD36C, FANCM, CHST3, BRAF, PUS7L, ZNF81, ARHGAP5, RLIM, SCLT1, BLTP1, LRRC58, ZNF714, MIB1, DYNC2H1, ZNF780B, ZNF148, ARIH1, WASHC4, ZNF891, MAP3K2, USP49
